Organism: Mus musculus
Source: miEAA, GO Annotations indirect mature

microRNAs (9):
- mmu-miR-466f-3p
- mmu-miR-466k
- mmu-miR-411-5p
- mmu-miR-329-3p
- mmu-miR-466l-5p
- mmu-miR-466i-5p
- mmu-miR-466d-5p
- mmu-miR-362-3p
- mmu-miR-466i-3p

microRNA set: rhodopsin metabolic process (GO:0046154)
